mantle zone of r4BI
Mus musculus (genes given as human orthologs), Harmonizome dataset Allen Brain Atlas Adult Mouse Brain Tissue Gene Expression Profiles

Set type: tissue
Association: gene-tissue associations by differential expression of gene across tissues
Measurement: gene expression by in situ hybridization

High expression (259):
ADAMDEC1, PIAS4, EFCAB11, DOCK5, KRT16, ATPSCKMT, UAP1, DNAJC3, COQ7, TGFB1I1, TUBB2A, ATP8B1, NFASC, GRM8, ERCC5, ARMCX6, ACADM, TLL1, PGM3, CYGB, DNAJC9, PLD1, VPS11, CHRNA1, KDM2B,
RGS6, TEX26, CLIC6, CLTA, IL22RA1, SPMIP9, TMPRSS12, NOL6, RTN2, ZYX, KIAA1614, SLC38A4, COPE, NOX3, INA, SIPA1L2, TTF2, USP39, ARHGAP44, FNDC10, PAQR8, DGUOK, TMEM59L, RIDA, GMPPA,
TMIGD1, NDUFAB1, TSFM, AMER1, FNDC8, DIP2C, PGGHG, NUDT18, LRRC69, FANCD2OS, SLC36A1, STEAP4, USP50, SPRTN, TRIM7, KLHL18, DCP1B, COX14, GRINA, ITPKC, OR51I1, PRSS22, GLCCI1, RRAGA, KCNA2,
ZNF169, CDH7, IFNG, BPIFB1, SKP2, TBX15, MAP1A, RHOJ, MRAP2, INSL6, PTK6, TBXAS1, SDR39U1, KCNQ4, TTC9C, GPHA2, OXLD1, RASGRF1, SAMD11, TMEM252, CDH23, MNAT1, ITGB5, CSTA, LAMTOR4,
MAP1B, SIAH2, IRX2, TAS1R1, SLC35A3, MGAT5, ZDHHC19, PRKDC, DBX1, BRCA2, ALDOA, WDR74, SLC16A12, PASK, PHOSPHO2, FKBP11, SMG8, HGSNAT, NAPSA, PRSS42P, MIA3, NBEAL2, TEDC1, FANCA, RIGI,
BAK1, TCF25, TMEM62, PLEKHG3, BCL6B, ELP3, C16orf86, MTMR4, GSDME, CLRN3, NAT1, ZZEF1, TICRR, TRIM8, ZNF106, ANKRD28, XPO6, SNRNP48, VPS37A, C14orf119, CD48, DNAJA3, FLT4, IFT122, ABCF2,
COX4I1, C1QL4, POLR3G, STAT2, MAB21L3, ZNF275, MRGPRF, MED31, SCG3, PRPF4, IKBIP, VPS33B, UIMC1, NDUFB10, FANCM, TMEM127, TFF3, ERC1, PEX14, SLC4A3, LIPH, SNAPIN, RORC, TMEM87A, GET3,
TONSL, RNF128, ABRA, ELMO1, HMG20B, OSBPL6, ACRBP, EIF4E2, SLC7A2, TAGLN3, AKAP10, ZFYVE9, EDN3, OR4B1, BAX, IARS2, SLC27A3, PCNP, DNAJC13, GGCT, TEFM, ATP10B, ZFP3, SNRPD3, PTCD2,
RAP1GDS1, ESRRG, NEU2, RGP1, KASH5, KLHL29, GRK4, TRIM36, FEZ2, STEAP3, NKAIN1, ZSCAN30, ATP6V0A1, MRPL9, SNPH, PIGQ, UBLCP1, ATG16L1, PRDX5, LDLRAP1, LIG4, TXNDC9, CLCN2, TTBK1, ZFAND2A,
RD3, KAT5, PSMC6, DNAJC1, CD1D, MFSD6, NUBP1, KCNA3, CDCP2, THAP12, SLC24A2, TMEM65, FOXJ3, RAB30, BTBD6, G6PC3, YPEL5, QPRT, ZNF296, TNFSF4, STK31, CCDC6, ADAM23, KLF1, BLMH,
TMTC3, SPMAP2, IMPG1, IFNK, NODAL, TAS2R60, TYW3, REL, OMD

Low expression (302):
TAS2R31, OR1Q1, RS1, GKN2, AKR1C4, KIF11, NMU, OR8I2, TMEM202, ECHDC2, ETV2, ATP7A, PCDHGB6, MS4A2, ALOX12B, IL18, TSLIG2, RIPOR2, ZBTB37, GTF2A1, EPHA2, TMOD4, OSR2, ITGAL, SH3BP2,
CDC40, HES5, SEC61A1, LOXL4, KLF15, FIZ1, TNIK, CACNA1S, ANKDD1B, SLC9B1, TERB2, CLDN19, LRRC8B, GUF1, MNMIP1, ZBTB44, ARHGEF39, IRF4, PRND, CBFB, ACTRT2, UNC5D, TNS3, RNF169, SGMS2,
TBXA2R, OAS2, PCDHGB5, SMARCAD1, AP4E1, MEI1, SCN3A, ITGB6, LPCAT3, SPAM1, PKNOX2, HPS1, FGF17, SH2D6, PRKCQ, LOC152586, FRMD6, NMUR2, NPAS2, AJAP1, FXYD3, E2F5, SYT16, HERC6, HS1BP3,
SAXO2, ETV4, LAMC1, ZMAT1, POU4F2, CCN1, CENPK, TINAGL1, RRM2, GALR3, PP2D1, NCKAP5, TMEM100, DSC3, GAL3ST3, SERPINB9, SLC46A2, MMP28, FKBP5, CENPO, CHRNG, DBX2, MPL, MGST2, TAC1,
CIMIP5, OR4D6, SH2D1A, PFKFB4, FZD3, PLA2G4F, NADK2, B4GALT4, SEC14L3, RORB, KCNK18, PTPN9, ADAM12, PCDHGA4, AQP2, OR51B6, TNRC18, MEIOC, EGFL6, ITLN1, KRT1, FOXG1, LOC728637, TICAM2, DSCAML1,
KIF4A, ARHGAP1, ANKS4B, CPSF4, FOXH1, INHBE, SLC68A1, BMP2K, COMMD2, NNMT, LMTK3, CYRIA, IL17RA, TTPAL, ABCC4, CBR4, BAZ1A, APH1B, SPAG8, DLC1, H2AC4, PALLD, TTC16, TUBAL3, TIGD5,
CLK4, PCDHGA10, NRAP, KRT4, GLOD4, TMEM91, IGFBP1, ZBTB11, UBTD1, PTPRO, TRPS1, OR14J1, PCDHGB2, CAMK1, CACNA1G, MRAS, SRA1, PTH, GLDC, H2AZ2, TRIM45, SCUBE2, BRD2, ZNF22, APOLD1,
GNB4, IL12RB2, PPM1M, IL18RAP, GRTP1, MMS19, LRRC38, ITGB2, CA12, ABHD15, HTRA4, TBCCD1, TRMT13, DLX4, ZPBP, VPS51, SLC22A14, FMN1, COMMD7, C8G, CYP20A1, MUC15, S100A13, KRT79, SASH1,
FAM110D, ZDHHC2, RPL21, BICDL2, SLC17A9, LSM6, RAD51C, GRK3, CAMK2A, LRG1, CSTF2T, SLC37A1, ICAM5, GSC, TMEM220, STAC, FKBP10, NUP210L, SPIB, USP51, FBXO43, SIX5, NHLRC3, DRC5, HPS4,
CXCR3, RFX6, KCNIP2, MYADM, ARL13A, RAB8B, MPP2, CIMIP4, KCNK5, UACA, PSIP1, MSN, TLE4, ERO1B, FLJ22184, RTN4RL2, ADRA2B, STK32B, SLC22A6, KMO, CAV3, BAG4, NAT14, H2BC17, ITM2C,
RUNX3, ZIC4, HOXC12, OR7C2, MTARC2, VASH1, PCDHGA9, NWD1, GPM6A, RIMS3, CNFN, CCNG1, LOC100132146, NR2F2, OR2C1, ZNF488, NCCRP1, POU5F2, THBS2, CELF3, PCDHGC4, WNK4, SLC36A2, MMD, MAOA,
APOBEC4, KRTCAP3, CTRB2, NOC4L, NRROS, PDE11A, NWD2, XRN2, ESM1, C17orf75, ADAM18, TMEM263, DGKZ, PCDHGB3, ZNF43, DSG1, PODNL1, SCGB1A1, SLC22A16, ZER1, TMC6, SLC39A8, LPO, ACTRT3, USP46,
OR4K2, FOXO1
